Curated Gene Ontology annotations of one organism
Evidence codes: ISS sequence or structural similarity

cytoplasm (cellular component, GO:0005737)
- veA (Developmental and secondary metabolism regulator veA): located in, ISS

nucleus (cellular component, GO:0005634)
- veA: located in, ISS

4-amino-5-hydroxymethyl-2-methylpyrimidine phosphate synthase activity from histidine and PLP (molecular function, GO:0106344)
- nmt1 (4-amino-5-hydroxymethyl-2-methylpyrimidine phosphate synthase): enables, ISS

Organism: Aspergillus parasiticus
